C2H2 zinc finger domain binding
Mus musculus, Gene Ontology annotations

Binding to a C2H2-type zinc finger domain of a protein. The C2H2 zinc finger is the classical zinc finger domain, in which two conserved cysteines and histidines co-ordinate a zinc ion.

Identifier: GO:0070742
Parent terms: is a protein domain specific binding
Aspect: molecular function
Evidence codes: IEA electronic annotation; IPI physical interaction; ISO sequence orthology; ISS sequence or structural similarity

Genes annotated directly (11):
- Hmga2 (high mobility group AT-hook 2): enables, ISS; ISO
- Wt1 (WT1 transcription factor): enables, ISO; ISS PMID:8119964
- Pax2 (paired box 2): enables, IPI with UniProtKB:P19544 PMID:7720589
- Lef1 (lymphoid enhancer binding factor 1): enables, ISO
- U2af2 (U2 small nuclear ribonucleoprotein auxiliary factor (U2AF) 2): enables, IPI with UniProtKB:P22561 PMID:9784496
- Ehmt2 (euchromatic histone lysine N-methyltransferase 2): enables, IPI with Wiz PMID:16702210; IEA; ISO
- Ehmt1 (euchromatic histone methyltransferase 1): enables, IPI with Wiz PMID:16702210; IEA
- Taf9 (TATA-box binding protein associated factor 9): enables, ISO
- Zxdb (zinc finger, X-linked, duplicated B): enables, ISS; IEA; ISO
- Zxdc (ZXD family zinc finger C): enables, ISS; IEA; ISO
- Ebf1 (early B cell factor 1): enables, ISO

Genes annotated directly: enables, IEA; ISO (5):
Gata1, Gata2, Mbd2, Srrm2, Thap7
